GO term: negative regulation of cellular senescence
Species: Homo sapiens
Database: Gene Ontology annotations
Description: Any process that stops, prevents or reduces the frequency, rate or extent of cellular senescence.
Identifier: GO:2000773
Parent terms: is a negative regulation of cellular process; is a regulation of cellular senescence
Regulates: negatively regulates cellular senescence
Aspect: biological process
Evidence codes: IDA direct assay; IEA electronic annotation; IMP mutant phenotype; ISS sequence or structural similarity

Genes annotated directly (23):
- YBX1 (Y-box binding protein 1): involved in, ISS; IEA
- MIR590 (microRNA 590): involved in, IDA (occurs in mesenchymal stem cell) PMID:25465621
- WNT1 (Wnt family member 1): involved in, IDA PMID:16501043
- SLC6A6 (solute carrier family 6 member 6): involved in, ISS; IEA
- TERF2 (telomeric repeat binding factor 2): involved in, IMP (occurs in aortic endothelial cell) PMID:11927518
- HMGA2 (high mobility group AT-hook 2): involved in, ISS (occurs in bone marrow cell)
- TERT (telomerase reverse transcriptase): involved in, IMP (occurs in vascular associated smooth muscle cell; part of cellular response to hypoxia) PMID:11313459; IDA (occurs in aortic endothelial cell) PMID:11927518
- SIRT6 (sirtuin 6): involved in, IDA PMID:22753495; IDA PMID:27043296; IMP PMID:29474172
- MIR17 (microRNA 17): involved in, ISS (occurs in fibroblast of cardiac tissue; occurs in embryonic fibroblast)
- ZKSCAN3 (zinc finger with KRAB and SCAN domains 3): involved in, IMP PMID:23434374
- FBXO5 (F-box protein 5): involved in, IMP PMID:17875940
- MIF (macrophage migration inhibitory factor): involved in, IDA PMID:10562313
- FZR1 (fizzy and cell division cycle 20 related 1): involved in, ISS; IEA
- PTEN (phosphatase and tensin homolog): involved in, ISS PMID:21241890
- TWIST1 (twist family bHLH transcription factor 1): involved in, IMP PMID:17690110
- RBL1 (RB transcriptional corepressor like 1): involved in, IMP (occurs in microvascular endothelial cell) PMID:28595801
- CDK6 (cyclin dependent kinase 6): involved in, IDA PMID:17420273
- TP63 (tumor protein p63): involved in, IMP PMID:19451233
- MIR543 (microRNA 543): involved in, IDA (occurs in mesenchymal stem cell) PMID:25465621
- TBX2 (T-box transcription factor 2): involved in, IDA PMID:11062467; IMP PMID:12000749
- PLK2 (polo like kinase 2): involved in, IEA
- AKT3 (AKT serine/threonine kinase 3): involved in, IMP (occurs in adult endothelial progenitor cell) PMID:25323119
- SIRT1 (sirtuin 1): involved in, IDA PMID:20203304; IMP (occurs in adult endothelial progenitor cell) PMID:20424141

Complexes and other annotated entities (1):
- Telomerase catalytic core complex: involved in, IMP PMID:11313459
